Gene list: ocular hypertension
Species: Mus musculus (genes given as human orthologs)
Database: Harmonizome dataset MPO Gene-Phenotype Associations
Link: http://www.informatics.jax.org/searches/Phat.cgi?id=MP:0005258
Set type: phenotype
Association: gene-phenotype associations from phenotyping studies of knockout mice
Measurement: association by various assays depending on phenotype

Genes (8):
- COL1A1 (collagen type I alpha 1 chain)
- LMX1B (LIM homeobox transcription factor 1 beta)
- PRSS56 (serine protease 56)
- BMP4 (bone morphogenetic protein 4)
- VAV2 (vav guanine nucleotide exchange factor 2)
- TDRD7 (tudor domain containing 7)
- GUCY1A1 (guanylate cyclase 1 soluble subunit alpha 1)
- SH3PXD2B (SH3 and PX domains 2B)
